# negative regulation of B cell activation

Organism: Sus scrofa
Source: Gene Ontology annotations
Aspect: biological process
Evidence codes: IBA biological aspect of ancestor; IEA electronic annotation

Any process that stops, prevents, or reduces the frequency, rate or extent of B cell activation.

Genes annotated directly (4):
- SAMSN1 (SAM domain, SH3 domain and nuclear localization signals 1): involved in, IBA
- TNFAIP3 (TNF alpha induced protein 3): involved in, IEA
- LAPTM5 (lysosomal protein transmembrane 5): involved in, IEA
- FOXJ1 (forkhead box J1): involved in, IEA

Further genes annotated to more specific terms (8):
ATM CTLA4 MNDA PARP3 RC3H1 SFRP1 TNFRSF13B TYROBP

Identifier: GO:0050869
Synonyms: down regulation of B cell activation; down-regulation of B cell activation; downregulation of B cell activation; negative regulation of B lymphocyte activation; negative regulation of B-cell activation; negative regulation of B-lymphocyte activation
Parent terms: is a regulation of B cell activation; is a negative regulation of lymphocyte activation
Regulates: negatively regulates B cell activation
Child terms with annotated genes: negative regulation of B cell proliferation (6); negative regulation of B cell differentiation (1); negative regulation of isotype switching (1)
